microRNA set: GO0007050 cell cycle arrest
Species: Mus musculus
Database: miEAA, miRWalk GO mature

microRNAs (46):
- mmu-let-7b-5p
- mmu-let-7c-5p
- mmu-miR-106b-5p
- mmu-miR-122-5p
- mmu-miR-124-3p
- mmu-miR-134-5p
- mmu-miR-136-5p
- mmu-miR-140-5p
- mmu-miR-146a-5p
- mmu-miR-149-5p
- mmu-miR-155-5p
- mmu-miR-15a-5p
- mmu-miR-17-5p
- mmu-miR-181a-5p
- mmu-miR-190a-5p
- mmu-miR-19b-3p
- mmu-miR-210-3p
- mmu-miR-223-3p
- mmu-miR-23b-3p
- mmu-miR-24-3p
- mmu-miR-26a-5p
- mmu-miR-27b-3p
- mmu-miR-291a-3p
- mmu-miR-291b-3p
- mmu-miR-294-3p
- mmu-miR-295-3p
- mmu-miR-297a-5p
- mmu-miR-301b-3p
- mmu-miR-302d-3p
- mmu-miR-30a-5p
- mmu-miR-30e-5p
- mmu-miR-31-5p
- mmu-miR-324-3p
- mmu-miR-335-5p
- mmu-miR-340-5p
- mmu-miR-34b-5p
- mmu-miR-362-5p
- mmu-miR-425-5p
- mmu-miR-449a-5p
- mmu-miR-451a
- mmu-miR-503-5p
- mmu-miR-541-5p
- mmu-miR-709
- mmu-miR-758-3p
- mmu-miR-7b-5p
- mmu-miR-93-5p
